Organism: Dictyostelium discoideum
Source: Gene Ontology annotations
Aspect: cellular component
Evidence codes: IBA biological aspect of ancestor

Genes annotated directly (3):
- DDB_G0267904 (hypothetical protein): is active in, IBA
- DDB_G0274965 (CHR group protein): is active in, IBA
- DG1080 (CHR group protein): is active in, IBA

Further genes annotated to more specific terms (11):
DDB_G0284731, DDB_G0285853, DDB_G0287103, DDB_G0288209, DDB_G0294609, polA1, polA2, polA3, polD1, polD2, rfa1

GO term: nuclear replication fork
The Y-shaped region of a nuclear replicating DNA molecule, resulting from the separation of the DNA strands and in which the synthesis of new strands takes place. Also includes associated protein complexes.
Identifier: GO:0043596
Parent terms: is a replication fork; part of nuclear chromosome
Child terms with annotated genes: replication fork protection complex (2); nuclear replisome (9)
